Organism: Homo sapiens
Source: Harmonizome dataset NURSA Protein Complexes
Set type: protein complex
Association: protein-protein complex associations by identification of protein in complex recovered using IP-MS
Measurement: protein complex by immuno-precipitation followed by mass spectrometry

Genes (609):
POLR2H, PWP2, RPL22, SCAF11, CHCHD3, ZC3H18, TBL1X, SNRPA1, HNRNPA1, RHOBTB1, SLTM, RAD50, NOP2, ACIN1, HSPA8, TWNK, CNOT12, CHD3, SLC25A4, MMAB, SEPTIN2, NPAT, RPS3A, HNRNPL, EIF4A3,
GTF3C2, RPS17, ZBTB21, UBN1, RBM39, KCTD15, RPL7A, TMEM266, DYNLL2, NUP210, C1QBP, COP1, IMMT, PRRC2C, RPL23, HNRNPLL, DCD, HNRNPM, PRPF6, RPS4X, INO80, ANXA2, H2BC10, IQGAP1, STRN,
SUB1, TARDBP, RPLP2, NFS1, DNAH5, MAGED2, SMC3, FEN1, HSPA5, KIFC1, HNRNPA0, TUBA3E, FHL3, BAZ1B, PHB1, WARS2, PRKAR2A, RYR2, TRIM25, RPL13, KIF23, DKC1, P4HB, EBNA1BP2, SAMD12,
EML3, CCT7, DIDO1, KBTBD7, RPS27A, ALYREF, HSPA9, HRNR, HNRNPF, PHF8, SSRP1, EMD, MOV10, TJP1, DDX21, CSTF2, RRBP1, HSP90B1, DNAJA2, PRDX3, MTDH, YWHAE, H2AC8, SLX4, RPS25,
TRA2B, LYRM4, PGAM5, HNRNPH2, BRMS1, HNRNPH3, NPM1, RUVBL2, PPIB, MTHFD1L, HNRNPH1, CCAR2, RBM4, EXOSC10, RRP1B, PPP1CC, HSP90AB1, H3C15, HSPD1, POLRMT, MFAP1, SMARCA1, LMNB1, TUBB4B, RPS19,
AP3S1, PLEC, RPLP0, RPS12, SYNCRIP, SNRPA, HACD3, WDFY3, TUBB2B, EXOSC7, XRCC6, CLTC, CNOT7, SNRPD1, CLPB, YWHAG, DLAT, HNRNPR, RCN1, RFC4, DHX9, WDR36, RFXAP, HNRNPA3, CDK9,
FLNB, RPS13, EPPK1, CGGBP1, PARP1, RBMXL1, SRSF9, KPNA2, RPL17P39, SRRM1, MAN1B1, POLR1A, ZNF318, SLC25A3, WWC1, SSR1, CPSF2, PATL1, PRDX1, CNOT1, RIMBP2, DNM2, RBM15, VPS13A, PSME3,
KCTD1, ASPH, DDX56, EPRS1, CDC6, U2AF1, CHD4, KIF4A, TAF9, RPL29, BICDL2, EIF3K, SFPQ, BRCA2, DDX52, ELOB, TUBA4A, NCBP2, CCT3, TUBA1C, RFC2, XPO1, SMARCA4, RFC5, DHX37,
RPL5, RPRD1B, CLASP2, DNAJB1, TIMM50, CRTAP, TPR, PFKFB3, NET1, PPP1CB, ADAM22, TRRAP, FLNA, ZC3H4, ARHGAP6, WDR3, DDX3X, TOPBP1, EIF2S1, RPS2, SRSF1, ELAVL1, SRSF7, ATP2A2, ABCF1,
KBTBD6, SMARCA5, ANKRD11, TBL2, CPSF3, PABPC1, EMG1, ECHDC1, ARHGEF2, HNRNPUL2, RALY, NAT10, AMBRA1, NUP205, DECR1, CLASP1, C4B, CSTF1, TUBB6, CPS1, NOC3L, DDX54, TOP1, PRKDC, RPS23,
RPN1, RPRD2, RANGAP1, PLA2G4A, EFTUD2, RPL4, LDHA, DEK, BRCA1, TUBB, RPL23A, FRG1, MATR3, SLC3A2, RC3H1, RPS24, CHTOP, PDHB, ATP5PO, LRRC59, SLC25A13, AASS, MTREX, EXOSC9, AOPEP,
JUP, DYNC1H1, FBL, SF3B3, SCYL1, PHB2, SMC1A, TRIM28, RPL31, RPL21, WDR74, PCBP2, FLYWCH2, LOC100130283, WDR62, AFAP1, TECR, NVL, GIPC3, RPS14, RPS18, SNRPD2, UBR5, PCBP1, CETN1,
SERBP1, CDC5L, HSPA1L, NDUFAB1, HCFC1, ATAD3B, MTX2, PGAP1, SNRNP40, POLR1C, HNRNPA2B1, ILF2, NOL6, CHEK1, ZCCHC8, RPL9, HNRNPD, COPZ1, H1-3, RPL3, PDCD10, TMPO, DHX15, SSB, CHD8,
RBM25, HSPA1A, WDR82, RPL19, H4C16, CPSF6, PPIL3, RPL35, GSTP1, ACTB, CSNK2A1, CSTF3, DDX24, PHF3, CPSF4, PDCD11, LUZP1, TAF10, RPL24, RPL28, RPS15, ZFR, RPL26, RPS3, HDAC2,
DHX8, HDAC1, ARHGEF6, NOLC1, HSP90AA1, RPL8, U2AF2, DNTTIP1, EP400, CKAP5, SMARCC2, MVP, SPTBN1, POLR1B, RPL10A, RPL7, TCOF1, FAM32A, PRPF19, RUVBL1, GTSE1, DSG1, RRM2, SLMAP, WTAP,
DNAJB11, SP1, HSPA6, RBM10, KDM1A, GTF2I, RXRB, VIM, HNRNPK, SND1, EIF5B, POLDIP3, NHP2, XRN2, RPS4Y1, H1-10, DNAJA1, GIT1, EIF4ENIF1, NUDT21, RPS16, DIAPH3, LYZ, P4HA1, HSD17B4,
NUMA1, MICALL2, RAD51, RFC1, NCOR1, RPS8, ITPRID2, CSTF2T, SYMPK, ACTL6A, PRPF8, HLTF, PTBP1, MSH6, SNRNP200, ADARB1, RIF1, NONO, CANX, RBM7, LMO7, EIF4G1, PNO1, PCDH15, CPT1A,
AHNAK, TMEM109, NOP58, CYCS, TACC3, RPL30, SPEN, RPL11, FXR2, YWHAB, SUPT16H, SHROOM3, CARD19, MDC1, EEF1A1, UTP18, KIF22, PDXDC1, CNOT3, MYBBP1A, MRPL11, DDX18, HSPA1B, MTCL1, RPL12,
UBQLN1, LDLR, HNRNPAB, P3H1, PUM1, TRIM21, RPS9, HADHA, DNAJA3, LMNB2, RPLP1, EEF1A2, STRN4, SAMHD1, MORC2, DDX46, COIL, CAD, RPS6, RFX5, WDR33, HSPB1, SSBP1, TUBA1B, SAFB,
ATP5F1C, DDB1, TOP2B, LRPPRC, RPL27A, AKAP8, EXOSC8, TRIP13, MEAF6, RANBP2, TAF6, HNRNPC, CEP170, KMT2A, ATP5F1A, DHX34, RPL6, H1-1, SRSF3, RABGAP1, RBBP6, GAPDH, NUCLEOLIN, WDHD1, SEC16A,
SRRM2, FIP1L1, TP53BP1, PRP4K, ATAD5, RACGAP1, CNOT2, PCMTD1, RPL14, GTF3C1, POLR2A, POLR1G, KDM4B, EXOSC6, CCT2, DDX3Y, LMNA, HNRNPU, DDX50, FUS, RPL15, PLOD3, EEF1D, ELOA, ADAR,
RBM28, WDR5, DDIT4, TOP1MT, KPNB1, PRPF40A, FBLL1, IFI16, CLCF1, AHCTF1, YWHAZ, CYP2R1, SPTAN1, SNRPD3, NUP153, IRF2BP2, CNOT9, CTTNBP2NL, PRPF38A, CCT6A, ZNF326, ARHGEF7, FGFR1OP2, PUF60, ZNF24,
PDS5A, VDAC2, SEPTIN7, NEK9, AIFM1, TRA2A, MYH9, ZFC3H1, U2SURP, ILF3, NHS, KNOP1, CPSF7, SART3, SLC25A5, RBBP4, AKAP8L, TRIP12, SEPTIN9, PRDX2, SUPV3L1, DDX17, RPL18, CPSF1, CSNK1A1,
DNAH1, RPL27, KIF14, LRP2, SART1, CBX8, DDX23, ACTC1, SPATS2, FREM2, OPA1, ANLN, SNU13, SSU72, TOP2A, MKI67, CKAP4, RAVER1, SLC2A1, NOP56, ATAD3A, ITPR1, FBXO11, TUBB3, CHCHD6,
ARF4, VWA8, RGPD3, DSP, RPL10, SRP14, RFC3, ALX1, DDX5

Gene list: BL235 (CHEK1)
